# RNA 3'-end processing

Organism: Arabidopsis thaliana
Source: Gene Ontology annotations
Aspect: biological process
Evidence codes: IBA biological aspect of ancestor; IEA electronic annotation; IMP mutant phenotype

Any process involved in forming the mature 3' end of an RNA molecule.

Genes annotated directly (3):
- CSTF64 (cleavage stimulating factor 64): acts upstream of or within, IMP PMID:19965720
- CSTF77 (Tetratricopeptide repeat (TPR)-like superfamily protein): acts upstream of or within, IMP PMID:19965720
- MEE44 (Nucleotidyltransferase family protein): involved in, IBA

Genes annotated directly: involved in, IEA (4):
- nPAP (nuclear poly(a) polymerase)
- PAPS1 (poly(A) polymerase 1)
- PAPS2 (poly(A) polymerase 2)
- PAPS3 (poly(A) polymerase 3)

Further genes annotated to more specific terms (63):
AT1G13190 AT1G22660 AT1G28090 AT1G54440 AT1G60080 AT1G66500 AT2G07110 AT2G17580 AT2G30350 AT2G32415 AT2G36480 AT3G07530 AT3G15140 AT3G46210 AT3G48830 AT3G50090 AT3G53890 AT4G19440 AT4G25550 AT5G14580 AT5G23690 AT5G25800 AT5G27700 AT5G35910 AT5G39840
AT5G39920 AT5G43620 AT5G51170 AT5G52490 AT5G55670 AT5G60940 AT5G65180 ATSUV3 CER7 CFIM-25 CLPS3 CLPS5 CPSF100 CPSF30 CPSF73-I CPZ EMB1895 ESP1 FIB1 FIB2 FY La1 La2 MTR4 NAP57
PCFS4 RIF10 RRP4 RRP41 RRP41L RRP45a SDN1 SDN2 SDN3 SIEL TRZ1 TRZ3 TRZ4

Identifier: GO:0031123
Synonyms: RNA 3' end processing
Parent terms: is a RNA processing
Child terms with annotated genes: mitochondrial RNA 3'-end processing (7); mRNA 3'-end processing (20); rRNA 3'-end processing (16); sno(s)RNA 3'-end processing (13); snRNA 3'-end processing (12); tRNA 3'-end processing (11); regulatory ncRNA 3'-end processing (2); co-transcriptional RNA 3'-end processing, cleavage and polyadenylation pathway (1)
